Transcription factor: YY1 (YY1 transcription factor) (part 1 of 9)
Species: Homo sapiens
Database: UniBind robust binding sites
Method: ChIP-seq peaks with a well-placed motif match, within 1000 bases of a transcription start site; from most of the collection's experiments

Genes with a site, most supported first (23787):
SZRD1, GPATCH3, STRIP1, LOC105378895, CSDE1, LIX1L-AS1, RBM8A, ENSG00000280778, ENSG00000289565, EIF4G2, LOC101928053, BSCL2, MALAT1, AP000769.2, RACGAP1, ZFC3H1, THAP2, CRADD, UTP20, SART3, METTL3, OXA1L, OXA1L-DT, MRPL52, PSMB5,
KNSTRN, KNL1, PRR14, FBXL19, FBXL19-AS1, CCT6B, ZNF830, MED24, TMEM101, FAM117A, KAT7, CXXC1, TPGS1, ENSG00000266933, PTBP1, PRKCSH, ODAD3, NOP53, CARD8, CARD8-AS1, FUZ, ZNF350, ZNF614, NUP35, SHLD1,
MKKS, SLX4IP, RCAN1, ENSG00000288711, ENSG00000144455, HACD2, ENSG00000239523, RAB7A, NDUFB5, MRPL47, ENSG00000288698, DRC9, GATB, CAMLG, TXNDC15, H2AC6, H2BC4, ENSG00000291336, LEMD2, RTN4IP1, QRSL1, ZNF484, CDK5RAP2, GNL3L, THAP3,
ZBTB17, RPA2, NCDN, KIAA0319L, LRRC41, UQCRH, ZZZ3, MIGA1, RNA5SP21, TRMT13, SASS6, ST7L, CAPZA1, RPRD2, PSMB4, KHDC4, SLC25A44, UFC1, USP21, AL590714.1, TOMM40L, DUSP12, MPC2, DCAF6, ZC3H11A,
ZBED6, RRP15, CSTF2T, SEC24C, LOC124902453, GHITM, CUEDC2, ENSG00000166272, FAM204A, LINC00867, RRM1, ZNF143, ZNF143-AS1, ZBED5, ZBED5-AS1, TTC17, AC087276.2, AIP, SPCS2, XRRA1, EMSY, EMSY-DT, PCF11, TMEM126A, ALKBH8,
DDX6, AP004609.3, RPUSD4, SIRAL1, AKAP3, NDUFA9, ENSG00000255639, EMG1, PHB2, ENSG00000290146, ATF7IP, ENSG00000273015, LINC02453, GIT2, COQ5, C12orf43, RSRC2, KNTC1, SNRNP35, PDS5B, SCFD1, RN7SL2, AL627171.1, ENSG00000282885, ZFYVE26,
SRSF5, RPAP1, MORF4L1, MRPS11, MRPL46, TBL3, ENSG00000277602, ALG1, NAGPA, XPO6, PAGR1, ZNF747, ZNF747-DT, ENSG00000261459, ZNF764, N4BP1, ENSG00000289119, TANGO6, PELP1, PELP1-DT, COX10, COX10-DT, RPTOR, ENSG00000289764, NDC80,
METTL4, TXNL1, WDR7, ATP8B1-AS1, WDR18, HNRNPM, ENSG00000279827, QTRT1, GET3, FARSA, STX10, IER2, CCDC124, ECH1, TMEM91, B9D2, BAX, RPL13A, AKT1S1, ZNF649, ZNF615, ZNF432, AC011468.5, STAMBP, ZC3H6,
VMA22, IMP4, IDH3B, ENSG00000228293, PCIF1, AL162458.1, CCDC117, PICK1, TNRC6B, ALG12, CRELD2, KIAA1143, KIF15, LARS2, IP6K2, SLC25A26, POGLUT1, FAM162A, MIX23, OSBPL11, RPN1, MFN1, ALG3, EEF1AKMT4, EEF1AKMT4-ECE2,
TRA2B, RPL35A, TBC1D14, ZCCHC4, MRPL1, HNRNPD, ENSG00000272677, NDUFS4, DHX29, MTREX, SREK1IP1, CWC27, MRPS27, PTCD2, FBXO38, ENSG00000247199, CSNK1A1, CPEB4, RACK1, SNORD95, SLC39A7, RXRB, TBC1D22B, TMEM217, TMEM217B,
MRPS10, AFG1L, GTF3C6, KPNA5, PRKAR1B, DNAAF5, SEPTIN7, SEPTIN7-DT, C7orf25, NUDCD3, TAF6, CNPY4, NRF1, AC078846.1, ZC3HC1, PLPBP, THAP1, ENSG00000286837, TZMP1, TOPORS, ENSG00000288684, IPPK, TTLL11, RPL12, LRSAM1,
TRUB2, COQ4, NUP188, DOLK, TOR1B, TOR1A, TSC1, GFI1B, TAB3, DDX3X, RLIM, ZNF185, C1orf174, LINC01134, ZBTB40, MED18, RBBP4, TSLIG1, SFPQ, GPBP1L1, ORC1, PRPF38A, TM2D1, CRYZ, TYW3,
FUBP1, ZNF326, ENSG00000228175, MTF2, SLC71A1, ENSG00000288826, RBM15, RBM15-AS1, CDC42SE1, GABPB2, MRPL9, OAZ3, CHTOP, ENSG00000271853, AL162258.2, RPS27, GBA1LP, B4GALT3, MRPS14, Y_RNA, IPO9, IPO9-AS1, PPP1R12B, FBXO28, ZNF678,
TAF3, USP54, AC073389.1, ADK, KAT6B, PPRC1, SLC68A1, CNNM2, LOC107984265, TAF5, SEC23IP, COMMD9, ENSG00000254427, CYB561A3, TMEM138, CPSF7, SDHAF2, ENSG00000256591, COX8A, ENSG00000256100, MRPL11, RBM4, CLPB, RNF169, RSF1,
AAMDC, RNF26, DDX47, YARS2, AC087588.3, CBX5, HNRNPA1, PYM1, MRPL42, ANAPC7, RBM19, FBXO21, TCTN2, SFSWAP, ZNF268, N4BP2L2, ESD, CAB39L, SETDB2, RBM23, ENSG00000237054, NGDN, RBM25, CIPC, ENSG00000259164,
ALKBH1, SLIRP, ENSG00000275198, PPP4R3A, POLR2M, SLTM, ZWILCH, RPL4, MAP2K5, MAP2K5-DT, NAA60, ENSG00000263212, SPNS1, ENSG00000261067, RNF40, CFAP119, CIAPIN1, COQ9, KARS1, ENSG00000166848, GLOD4, MRM3, METTL16, UBE2G1, PSMB6,
EIF4A1, ENSG00000264772, GID4, ATPAF2, TOP3A, SMCR8, TMEM11, TMEM11-DT, NSRP1, AC104984.2, hsa-mir-423, MIR423, MIR3184, ZNF207, MIR632, WIPF2, KLHL11, CCDC43, ENSG00000279879, HEXIM2, ENSG00000224505, LUC7L3, DDX5, MRPS7, GGA3,
EXOC7, MFSD11, SRSF2, MIR636, TEPSIN, NDUFAF8, MBD2, NARS1, AC064801.1, OAZ1, ENSG00000273734, SPPL2B, LSM7, MYDGF, FEM1A, AC005523.1, SAFB2, SAFB, ZNF121, ECSIT, DHPS, ENSG00000285589, TRIR, GADD45GIP1, TRMT1,
USE1, UBA52, SUGP1, MAU2, ZNF507, ZNF585A, CATSPERG, HNRNPUL1, DMAC2, KPTN, ENSG00000268061, GRWD1, SPHK2, AC022154.1, RPS11, ZNF784, PPP1R21, ENSG00000272663, TMEM17, ETAA1, LINC01829, SMYD5, TTC31, CCDC142, KDM3A,
ZNF514, ZNF2, ENSG00000289685, RAB3GAP1, EPC2, MMADHC, MMADHC-DT, METAP1D, CLK1, HDLBP, SEPTIN2, SPEF1, SEC23B, DHX35, ENSG00000261431, AL023803.3, ATP5PF, GABPA, GART, SON, UBE2L3, SF3A1, CCDC157, PLA2G6, EP300,
MIR1281, ACO2, PHF5A, POLDIP3, Z93241.1, RNU12, CCDC174, NR2C2, FGD5-AS1, ENSG00000223797, IP6K1, ACTR8, TASOR, SLMAP, RABL3, GTF2E1, SERP1, EIF2A, CCNL1, SEC62, FHL1P1, DLG1, DLG1-AS1, MED28, MED28-DT,
DHX15, TET2, MRPL36, RAD1, BRIX1, PPWD1, CENPK, LYRM7, PFDN1, DIAPH1-AS1, NR3C1, NPM1, MIR3912, BNIP1, ENSG00000253172, FAM193B, ENSG00000272459, FARS2, LYRM4, H4C5, DAXX, UQCC2, CCDC167, CCND3, TAF8,
ZNF318, ENSG00000287055, SLC17A5, PNISR, ENSG00000228506, RPF2, LATS1, LOC645967, CEP43, Z94721.1, ENSG00000272980, Z94721.3, EIF3B, FBXL18, MRPS24, RCC1L, PEX1, RBM48, NAPEPLD, PMPCB, NUP205, CCDC25, RNU6-1276P, KAT6A, INTS8,
TYW2, TBC1D2, ZFP37, PSMB7, ZRSR2, ZFX, ZFX-AS1, ZNF41, ENSG00000196741, FTSJ1, RBM3, AC115618.1, KDM5C, JPX, ENSG00000274430, ENSG00000276784, ATRX, CCNL2, MRPL20-AS1, UBE4B, SDHB, MRTO4, EMC1, PIGV, PPP1R8,
ENSG00000286433, DNAJC8, PUM1, RNF19B, RLF, NFYC, ENSG00000272145, UROD, HECTD3, WDR77, ATP5PB, WARS2, WARS2-AS1, ENSA, LOC112268239, ARNT, ASH1L, MSTO1, ASH1L-AS1, DAP3, YY1AP1, PMF1, PMF1-BGLAP, GPATCH4, PEX19,
SDHC, POU2F1, ENSG00000272205, PRRC2C, CACYBP, LOC105371622, ENSG00000288934, PPP1R15B, SRP9, DESI2, BTRC, SMC3, CCDC186, MIR2110, MCMBP, IKZF5, ACADSB, LIN7C, BDNF-AS, ELP4, IMMP1L, CSTF3, CSTF3-DT, PDHX, APIP,
CELF1, CCDC86, AP000777.2, GANAB, MARK2, RAB1B, ENSG00000254762, RBM4B, RPS6KB2, RAB30, RAB30-DT, VPS11, LOC124902769, PRDM10, PRDM10-DT, WBP11, C12orf60, C2CD5, ENSG00000250166, EIF4B, ATP5MC2, NACA, LEMD3, LOC124902953, CNOT2,
PRANCR, SNRPF, SNRPF-DT, GLT8D2, HCFC2, KCTD10, UBE3B, DIABLO, CHFR, ENSG00000236617, MICU2, MED4, ARGLU1, ENSG00000272274, HNRNPC, ARID4A, PSMA3-AS1, EXD2, TMED10, AL691403.2, CPSF2, NDUFB1, CCNK, SETD3, HSP90AA1,
WDR20, MARK3, CDIN1, ARPP19, ENSG00000289200, LMF1, SRRM2, SRRM2-AS1, ELOB, AC092117.1, UBN1, GLYR1, POLR3E, CLN3, ENSG00000261832, KIF22, HIRIP3, INO80E, ARMC5, AC026471.1, CHD9, CNOT1, AP1G1, ATXN1L, IST1,
GALNS, TRAPPC2L, PAFAH1B1, EMC6, TAX1BP3, ZZEF1, CYB5D2, NUP88, RPAIN, ELP5, CTDNEP1, NCOR1, RPL23A, SNORD42B, GOSR1, PIP4K2B, MED1, NKIRAS2, DNAJC7, NFE2L1, NFE2L1-DT, ATP5MC1, PSMC5, FTSJ3, PRKAR1A,
SRP68, RPRD1A, NDUFS7, REXO1, DOHH, TIMM44, AC010336.8, ZNF561, ZNF561-AS1, ILF3, ILF3-DT, HOOK2, BABAM1, ENSG00000269307, TSSK6, NDUFA13, ENSG00000258674, ZNF585B, PSMD8, SIRT2, NFKBIB, SARS2, MRPS12, SUPT5H, TIMM50,
ZNF574, ENSG00000289115, PPP2R1A, NDUFA3, OSCAR, HSPBP1, ZNF586, ZNF274, UBE2M, ENSG00000267858, ITSN2, CENPO, PTRHD1, PREB, CCDC121, GPN1, EHD3, PPP4R3B, PPP4R3B-DT, PAPOLG, AFTPH, ENSG00000260101, RAB1A, TIA1, POLR1A,
PTCD3, MRPL35, IWS1, RIF1, NDUFS1, EEF1B2, TRIP12, FBXO36, GIGYF2, HDAC4, HDAC4-AS1, PPP1R7, PASK, ZCCHC3, TM9SF4, PIGU, GDF5, CEP250, MIR1289-1, CPNE1, RBM12, RBM39, ACTR5, LOC101927377, ENSG00000289329,
RNF114, ENSG00000236352, PFDN4, SETD4, ENSG00000236677, DYRK1A, AP001437.1, AP001437.2, BCL2L13, CRKL, ZMAT5, UQCR10, AC004882.3, PISD, HMGXB4, MCM5, DDX17, TAB1, ATF4, SMDT1, ATXN10, WDR48, SCN11A, EIF1B, ENTPD3-AS1,
RPL14, CTNNB1, QRICH1, ENSG00000290315, RBM5, MANF, ENSG00000288988, FHIT, FXR1, MRFAP1L1, NDUFC1, NAA15, ANAPC10, ABCE1, ENSG00000285713, GOLPH3, ENSG00000272086, ZFR, MRPS30, MRPS30-DT, GPBP1, ENSG00000289152, MTX3, ATG12, AP3S1,
CDC23, DCTN4, MRPL22, PWWP2A, FAF2, MAML1, PRP4K, AL138831.1, ENSG00000271888, JARID2, PRRC2A, ENSG00000289375, NFYA, OARD1, MRPL2, KLC4, TJAP1, MRPS18A, EEF1A1, GOPC, SCAF8, SNX13, ENSG00000279048, TRA2A, AKAP9,
LMTK2, TMEM168, MKLN1, MKLN1-AS, EXOC4, UBN2, FASTK, TNKS, POLR3D, MIR320A, VIRMA, VIRMA-DT, EIF3E, ZHX1, RFX3, ENSG00000232104, ENSG00000288963, HNRNPK, RAB14, URM1, DYNC2I2, LRRC8A, KYAT1, KRABD4, UBA1,
WDR13, MTMR8, CHM, UPF3B, STAG2, ENSG00000232412, HCFC1, UBE2J2, TARDBP, EIF4G3, AL031005.2, HMGCL, UBXN11, KPNA6, PPT1, TCEANC2, TMEM59, MIR4781, DBT, ENSG00000230287, PRPF38B, ENSG00000290126, LRIF1, AL360270.3, SF3B4,
MTX1, GBA1, USF1, ENSG00000289121, DEDD, TOR1AIP1, AL353708.3, YOD1, ARF1, IBA57, IBA57-DT, EPC1, NOLC1, ABRAXAS2, DEAF1, TMEM80, USP47, ARFGAP2, PSMC3, NUP160, MED19, TMX2, TMX2-CTNND1, LPXN, ZFP91,
ENSG00000255073, OTUB1, NDUFS8, GLTC1, TAF1D, BKGD, ENSG00000284057, NCAPD2, MRPL51, DDX23, TBC1D15, ZDHHC17, ANKRD13A, ENSG00000280426, PPP1CC, LINC01089, PSPC1, ELF1, ATP7B, ALG11, SUGT1, SUGT1-DT, PRMT5, PRMT5-DT, PABPN1,
AP4S1, STRN3, ATG14, PCNX4, PCNX4-DT, ALDH6A1, LIN52, GALC, GPR176, GPR176-DT, CHD2, DNAJA3, RPS15A, UBFD1, EARS2, TNRC6A, AC009133.4, MAZ, SRCAP, SRCAP-AS1, RANBP10, TSNAXIP1, COG4, SF3B3, VAC14,
GLG1, SPAG7, AC004771.4, TVP23B, WSB1, MIR4522, SYNRG, AC243585.2, PTGES3L-AARSD1, RUNDC1, PTGES3L, LSM12, NMT1, DCAKD, LRRC37A3, COG1, ESCO1, TPGS2, KIAA1328, TCF4, LMAN1, CIRBP, CIRBP-AS1, RANBP3, RANBP3-DT,
RAVER1, AC114271.1, RAD23A, DDX39A, AC005785.1, AKAP8, AC092295.1, ZNF260, ZNF226, AC138470.2, TBC1D17, U2AF2, ZNF776, ATL2, SOCS5, ENSG00000222005, NFU1, PCGF1, ACTR3, ACTR3-AS1, AC110769.2, USP40, SRSF6, ENSG00000288000, MORC3,
AP000692.2, SREBF2, PCNP, PCCB, U2SURP, U2SURP-AS1, MYNN, PHC3, MRFAP1, EIF4E, AC019131.1, BTF3, ENSG00000272525, APC, MATR3, APBB3, SLC35A4, ZMAT2, CLK4, LINC01962, ENSG00000250222, CSNK2B, GPANK1, PFDN6, WDR46,
MIR6834, BRPF3, ENSG00000246982, RPL7L1, PDSS2, HBS1L, LOC124901405, EZR, MAP3K4, MAP3K4-AS1, RAC1, RSBN1L, APTR, COPS6, ENSG00000228393, EIF3H, RNF139-DT, RNF139, ZNF189, MRPL50, GPR107, ENSG00000289226, EXOSC2, ZNF630, AC244636.3,
MRPL20, LYPLA2, PDIK1L, PEF1, ENSG00000235790, AC114488.3, BSDC1, SERBP1, PIGK, ENSG00000289212, PIAS3, UBAP2L, LTAP1, SCYL3, SUV39H2, ENSG00000272853, ZNF25, ZNF25-DT, KAT5, RNF121, XNDC1N, XNDC1N-ZNF705EP-ALG1L9P, ENSG00000289154, RPL41, USP15,
MIR6125, MIRLET7IHG, AC048341.2, ZMYM5, AL355001.2, UBL3, RBM26, RBM26-AS1, CHD8, ACIN1, THTPA, KLHL28, TOGARAM1, SLC39A9, ERH, BTBD7, UNC79, UBE3A, TMEM87A, GANC, SPG11, SNX1, PIAS1, TM2D3, ENSG00000289028,
ATP6V0C, ENSG00000259784, RSL1D1, ENSG00000263307, FUS, CASC3, COIL, SRSF1, ENSG00000266086, ENSG00000279069, NOL11, ATP5F1A, LOC105372126, SBNO2, ENSG00000167774, RPS28, NDUFA7, PAK4, SYMPK, CNOT3, ZNF264, ZNF8-DT, ZNF8-ERVK3-1, ZNF8, SLC5A6,
ATRAID, GTF3C2, GTF3C2-AS2, MCEE, MPHOSPH10, AUP1, HTRA2, WDR33, SP3, TYW5, MAIP1, NUCLEOLIN, SDCBP2, SDCBP2-AS1, NSFL1C, ASXL1, DIDO1, GID8, ENSG00000237945, DGCR2, AC004471.1, SAMM50, SRP72, ENSG00000289393, UBE2D3,
UFSP2, CFAP96, HSPA9, RNF44, TMED9, EEF1E1, LOC105374910, ENSG00000265818, C6orf62, ENSG00000288851, LINC02828, SENP6, SYNCRIP, ENSG00000271793, NUS1, ENSG00000289372, BUD23, DNAJC30, DMTF1, DMTF1-AS1, CCDC71L, UBE2V2, ZFAT, C5, CNTRL,
CRAT, PTPA, SEC16A, C9orf163, UPRT, ABCB7, HTATSF1, VBP1, PEX14, EXOSC10, ENSG00000230337, PNRC2, PHACTR4, SNRNP40, ZCCHC17, PPIE, ST3GAL3, ENSG00000236200, MYSM1, DCAF8, DCAF8-DT, COPA, NCSTN, CEP350, AL353708.1,
NUCKS1, GDI2, AL596094.1, BMI1, EPC1-AS1, ENSG00000233825, CCAR1, GBF1, NHLRC2, DCLRE1A, SF3B2, KDM2A, PICALM, ARCN1, HSPA8, AP000926.2, MSANTD2, MSANTD2-AS1, NECAP1, ENSG00000279865, MED21, KANSL2, COPZ1, ORMDL2, SARNP,
SPRYD4, TUBGCP3, NPC2, ISCA2, TRIP4, MIR3175, UQCRC2, AC092119.2, YWHAE, MRPL45, BRCA1, NBR1, ENSG00000267002, BPTF, JMJD6, METTL23, C18orf54, STARD6, ELL, ZNF675, EXOSC5, BCKDHA, ZC3H4, SH3YL1, ACP1,
NBAS, PPP1CB, LOC100505774, SRSF7, GEMIN6, ZNF638, LMAN2L, ANAPC1, SFT2D3, NDRG3, TTI1, RPRD1B, ATP5PO, RBX1, L3MBTL2, NDUFA6, AL021878.2, NDUFA6-DT, XPC, LSM3, CCDC71, WDR82, DCP1A, PDHB, IFT80,
SMC4, RPL22L1, ENSG00000272721, EIF2B5, OXCT1, CERT1, POLK, RPS14, CREBRF, NSD1, RUFY1, CANX, H3C6, DDX39B, SNORD84, DDX39B-AS1, BRD2, SRSF3, PLOD3, ZNHIT1, CAPZA2, ING3, LRGUK, PCM1, INTS9,
HMBOX1, YTHDF3, ENSG00000270673, VPS28, UBAP1, MED27, USP11, IGBP1, OGT, APOOL, THOC2, IDH3G, SSR4, SDF4, B3GALT6, DNAJC11, STK40, MRPS15, NASP, ENSG00000289407, SNX27, BROX, AIDA, DRC8, ENSG00000272195,
KIF20B, AL157400.3, ACTR1A, PRDX3, UROS, BCCIP, C11orf58, MRPL49, FAU, ERGIC2, IPO8, AC012673.1, OS9, COX6A1, ENSG00000111780, SBNO1, SBNO1-AS1, MIR8072, XPO4, C14orf119, MED6, PAPOLA, ENSG00000260806, OIP5, NUSAP1,
BBS4, HIGD2B, PSMA4, GFER, ENSG00000288983, TERF2, MAP1LC3B, OVCA2, AC090617.10, AKAP10, PSMD11, TAF15, AC015849.2, MED16, RNU6-9, ENSG00000268614, PNPLA6, AKAP8L, ZNF43, ZNF383, FKRP, STRN4, ZNF613, ZNF671, EIF2B4,
SNX17, TMEM131, MRPS9, MRPS9-AS2, ABHD12, GINS1, ZNF335, LOC124905013, NUP50, NUP50-DT, NCAPH2, LMF2, RAF1, ENSG00000290072, DYNC1LI1, UQCRC1, GLYCTK, SUCLG2, SUCLG2-DT, ZBTB11, ZBTB11-AS1, STAG1, STAG1-DT, LSG1, UBXN7,
LMLN, MAEA, RAB28, RCHY1, THAP6, HNRNPDL, ENSG00000287054, ZCCHC10, BRD8, KIF20A, BLOC1S5, BLOC1S5-TXNDC5, H4C8, ENSG00000289447, PPP1R10, MRPS18B, TUBB, MTO1, ZNF292, LOC124901355, SKAP2, GUSB, CASD1, ATP6V1B2, TAF2,
AP005717.2, RANBP6, PSMD5, ABL1, LOC128092248, PMPCA, ENTR1, COX7B, TAF9B, RBMX, PRXL2B, MTHFR, CLCN6, HP1BP3, RPL11, RPS8, SNORD46, AL592166.1, SNORD55, USP24, USP1, PTBP2, RSBN1, AL137856.1, POGZ,
XPR1, PPFIA4, NSL1, TATDN3, LIN9, COG2, EIF3A, ENSG00000289126, TIAL1, ATE1, ENSG00000226864, EIF3F, TCP11L1, KBTBD4, NDUFS3, PPP1R14B, PPP1R14B-AS1, BBS1, SP1, CFAP54, VPS33A, ENSG00000256861, PPP2R3C, PRORP, ENSG00000258790,
FKBP3, PSMC6, MAPK6, MAPK6-DT, MESD, ENSG00000272888, TIGD7, ZNF75A, KRABD5, RSPRY1, PSME3IP1, MPDU1, MPDU1-AS1, NAA38, PHF12, GPATCH8, RECQL5, SAP30BP, ARHGDIA, PODNL1, DCAF15, SNRPA, ACTMAP, ZNF175, UBE2S,
ZNF17, ZNF551, ENSG00000269026, KIDINS220, PCBP1-AS1, MAT2A, R3HDM1, ZRANB3, AAMP, PNKD, AC017104.3, ITCH, ENSG00000289720, MORC2, TUG1, EFHB, RAB5A, UBA3, ZNF717, GBE1, LRCH3, BDP1, COMMD10, ENSG00000271918, PPP2CA,
MIR3661, ENSG00000270177, ENSG00000272772, RBM22, TTC1, SFXN1, LINC00847, HEIH, H3C7, POLR1C, YIPF3, AKIRIN2, DSE, TSPYL1, PPIA, CTB-30L5.1, PPP2R2A, SARAF, AC044849.1, RAD21, RAD21-AS1, MIR3610, PUF60, ENSG00000287222, NDUFB11,
RBM10, ZNF81, FUNDC2, TRIT1, ERI3, OSBPL9, MRPL37, CYB5R5, ANKRD13C, ANKRD13C-DT, GTF2B, KYAT3, RBMXL1, RPL5, PRKAB2, ENSG00000180867, AC242426.2, PFDN2, NIT1, EGLN1, COX20, BX323046.2, NET1, KIF5B, SGMS1,
ENSG00000226200, HNRNPH3, PBLD, GLRX3, CAPRIN1, ATG13, HARBI1, FNBP4, FTH1, ENSG00000279491, EEF1G, ENSG00000289562, SF1, ENSG00000269038, DPF2, RCE1, CCDC90B, ENSG00000255234, DLG2, TMEM126B, MTMR2, MAGOHB, MIRLET7I, LINC01465, NAA16,
SUCLA2, SUCLA2-AS1, MOK, PATL2, ENSG00000228201, WDR90, ENSG00000291073, ENSG00000258186, NIP7, COG8, CFDP1, AC009163.7, FANCA, CNTD1, COA3, KANSL1, KANSL1-AS1, PRR11, SKA2, PRPSAP1, TRAPPC8, AC009831.1, RELCH, PIGN, TMEM259,
RNU6-2, RPL18A, ZNF254, UQCRFS1, UQCRFS1-DT, PEPD, PAF1, MED29, MED25, ENSG00000289967, ZNF814, HADHA, HADHB, PARTICL, CHCHD5, UBXN4, PPIG, HNRNPA3, AC079305.3, MIR4444-1, CWC22, MFF, MFF-DT, NCOA3, UBE2V1,
RHBDD3, EWSR1, GTPBP1, CCDC12, CEP97, DNAJC13, NELFA, OCIAD1, YTHDC1, COPS4, RICTOR, ENSG00000289196, AC008494.3, PGGT1B, SPATA24, TAF7, ENSG00000288095, ABT1, MDC1, ATF6B, ASF1A, HNRNPA2B1, ENSG00000227014, ZNF713, ENSG00000249773,
GTF2I, RBM28, RNU7-27P, ASH2L, POMK, CFAP418, CFAP418-AS1, UQCRB, UQCRB-AS1, DOCK8, AL158832.1, DOLPP1, AL592211.2, RAB9A, CLTRN, ENSG00000285602, CA5BP1, EIF1AX, GPKOW, FTX, CUL4B, GDI1, CMC4, BRCC3, MTCP1,
MORN1, RER1, PANK4, SRSF4, PPIEL, LRIG2, LRIG2-DT, TIMM17A, MASTL, YME1L1, HECTD2, NDUFB8, ENSG00000255339, BORCS7, ENSG00000270316, AL358790.1, RPS13, HIPK3, ALG8, KCTD21-AS1, FAM76B, CEP57, CEP126, SMIM10L1, AC134349.1,
CDKN1B, PFDN5, ENSG00000288663, CPSF6, UBE2N, PWP1, HECTD4, UBC, ALG5, EXOSC8, ENSG00000176124, DLEU2, ENSG00000275559, ENSG00000276089, ENSG00000280129, RPS29, OIP5-AS1, UBR1, SECISBP2L, LEO1, IMP3, AC105020.6, ENSG00000288872, CEP20, TAOK2,
AC130343.2, PRPF8, ZNF594, ZNF594-DT, CHD3, ZNF624, AC098850.2, APPBP2, ENSG00000259349, SUMO2, MRPL38, XAB2, PET100, ENSG00000268400, ZNF562, PIN1, PIN1-DT, DYRK1B, RABAC1, ZNF180, PRMT1, C19orf48P, ZNF329, WDR43, LCLAT1,
BIRC6, USP34, USP34-DT, MARCHF7, AC009961.1, TLK1, WDFY1, ENSG00000286239, ZSWIM1, ATP5F1E, ENSG00000289837, RRP7A, CYB5R3, MIR3667HG, CELSR3, ENSG00000228350, RPL24, ENSG00000244119, ARMC8, REST, SUB1, ENSG00000177738, LMAN2, SNORD48, SNHG32,
TSTD3P, AC004837.4, RALA, PSMA2, MRPL32, ENSG00000256646, SRRT, NOM1, TERF1, NDUFAF6, RAD23B, PPP6C, SPOUT1, DNLZ, PHPT1, ENSG00000288873, TCEANC, RPS6KA3, HSD17B10, HUWE1, TMEM187, FBXO42, SYF2, AL031432.4, ZNF362,
BTF3L4, LOC101928718, DDX20, CDC73, VDAC2, ARHGAP19, ARHGAP19-SLIT1, HIF1AN, POLL, DPCD, RPS3, SNORD15A, HIKESHI, RPS25, TRAPPC4, ENSG00000283704, FOXM1, RHNO1, ING4, AC125494.1, GCN1, ZCCHC8, AC127002.2, ZMYM2, SAP18,
LOC124900339, ENSG00000280734, TM9SF2, FGF14-IT1, FGF14-AS2, RN7SL1, DPF3, ACOT2, PPP2R5C, ENSG00000259088, SHF, AC051619.8, SLC12A1, MYEF2, CTXN2, ZNF280D, ICE2, RORA-AS1, DENND4A, MTHFS, AC015871.7, DET1, ENSG00000173867, AC106028.2, AC106028.4,
KAT8, AC135050.5, ZNF267, SHCBP1, HERPUD1, ASPSCR1, ATP9B, MYO9B, HAUS8, MAP1S, COPE, DDX49, ZNF708, ZNF793, ZNF793-AS1, CLPTM1, ZNF606-AS1, ZNF606, POLE4, ENSG00000204685, STARD7, SF3B1, PTMA, ENSG00000289018, MTERF4,
ENSG00000289253, AP5S1, CDS2, TRPC4AP, CHD6, AURKA, CSTF1, TXNRD2, COMT, MTMR3, MIEF1, RPS19BP1, WBP2NL, RRP7BP, DHX30, MBD4, IFT122, TSC22D2, DHX36, TERC, Telomerase-vert, AP2M1, FBXL5, SLAIN2, CCNA2,
NDUFS6, CHD1, LOC100289230, CNOT6, VPS52, RPS18, ZFAND3, ZFAND3-DT, HSP90AB1, FBXO9, LOC128031835, PTP4A1, LOC128125822, LMBRD1, AHI1, AHI1-DT, VTA1, NMBR, MIOS, ENSG00000272894, YWHAG, UBXN2B, MTDH, UBR5, TUBB8P1,
PHF8, MED12, MAP2K4P1, CHIC1, BEX4, XIAP, ATP6AP1, ATP6AP1-DT, GNB1, UBR4, EMC1-AS1, HMGN2, ARID1A, WASF2, ADAR, LINC00467, ENSG00000287033, LNCATV, R3HCC1L, NR1H3, ACP2, MTCH2, DCP1B, AC005342.1, ENSG00000276058,
SLC25A3, TRAPPC6B, COQ6, FAM161B, SCAPER, VPS35L, ZNF688, AC002310.2, ZNF821, MNT, AC007448.5, HELZ, ENSG00000266473, TK1, AFMID, ZBTB14, LINC01898, STXBP2, AC008763.1, ZNF100, AC092279.1, ZNF577, ZNF649-AS1, ATAD2B, UBXN2A,
ASXL2, MAP4K3, GPR155, ENSG00000226853, WIPF1, NOP58, SNX5, MGME1, HSPA13, UFD1-AS1, C22orf39, ENSG00000261202, RPL32, TMEM42, MIR564, GNAI2, RBM15B, PPP4R2, UMPS, ENSG00000288713, SELENOT, UBE2K, CHIC2, ENSG00000287534, CENPC,
ENSG00000246560, ZNF827, RREB1, POLM, ZCWPW1, MEPCE, CNOT4, RBM33, RBM33-DT, AC009403.2, UBE3C, XKR6, NSD3, RBM12B-AS1, RBM12B, RBM12B-DT, AL359710.1, PBDC1, ARMCX6, PRPS1, ENSG00000288955, ZNF644, MRPL24, DTL, INTS7,
ARID4B, GGPS1, TNKS2, TNKS2-DT, MORN4, BAD, GPR137, VPS51, TIMM8B, SDHD, ENSG00000255292, ENSG00000244573, ENSG00000290040, PPP1R12A, PPP1R12A-AS1, VEZT, ATP2A2, PCNX1, AC004825.2, PNMA1, SNW1, SLIRP-OT1, YY1, IGHJ6, FAM219B,
TSR3, GNPTG, RBBP6, CTCF, LOC100505942, NOB1, ZBTB4, ENSG00000181222, MAP2K4, RPL21P122, MSI2, CBX4, CSNK1D, ENSG00000287737, AC105105.1, AP3D1, EEF2, MAP2K7, AC010336.1, ZNF559, ZNF559-ZNF177, ATP13A1, ZNF253, ZNF430, SCAF1,
ZNF524, FIZ1, DNAJC27, DNAJC27-AS1, PREPL, CAMKMT, MRPL19, KRCC1, BAZ2B-AS1, LINC00471, THAP4, ATG4B, ING5, PANK2, ENSG00000289872, ARFGEF2, CSE1L, CSE1L-DT, ADNP, ADNP-AS1, ENSG00000291067, RAB22A, ANKRD54, EIF3L, RPL3,
SNORD43, QARS1, IFRD2, MISO1, TRIM59, TRIM59-IFT80, FNDC3B, ATP5ME, MYL5, LRPAP1, ZNF518B, ENSG00000287154, SLC10A7, ENSG00000288998, NADK2, THBS4-AS1, ETF1, ENSG00000289155, ZNF300, NUDT3, COX7A2, BCLAF1, LOC124901408, GET4, CUX1,
SSBP1, WEE2-AS1, UBE2W, ENSG00000258677, ENSG00000286113, RPL30, ENSG00000288752, CYC1, FREM1, AL512643.2, CDC26, PRPF4, AL161785.2, AL672277.1, KLHL15, ARAF, ENSG00000289890, NONO, SSU72, SSU72-AS1, CLSTN1, BOLA1, PIP5K1A, ATP8B2, PPP2R5A,
GNPAT, FSAF1, TBCE, WDR37, ADO, SIRT1, ZNF518A, AC021037.1, AL731577.2, ENSG00000289280, WDR74, KMT5B, TAPBPL, CD27-AS1, SLC38A1, BAZ2A, ATP5F1B, TMBIM4, ENSG00000228144, METAP2, BLTP3B, BLTP3B-DT, RPL21, ENSG00000234772, ENSG00000275294,
ENSG00000233672, RNASEH2B, POLE2, HIF1A, ENSG00000258777, KLC1, ST20-MTHFS, ENSG00000259642, ENSG00000288604, GDE1, AC007491.1, ZFP90, ENSG00000197912, FAM222B, ERAL1, ENSG00000279602, ENSG00000291175, POLG2, STK11, PIAS4, U2AF1L4, ENSG00000188223, PSENEN, ENSG00000267120, HNRNPL,
ZNF132, ENSG00000269473, RAB10, BCL2L1, BLCAP, AL109614.1, PEX26, AC016027.1, ENSG00000288683, NIPSNAP1, OXSR1, RPSA, P4HTM, DALRD3, NDUFAF3, GTPBP8, AC074044.1, NAA50, ATP6V1A, TMEM39A, PFN2, ZNF718, SEPTIN11, ENSG00000289586, HELQ,
MRPS18C, METAP1, MTTP, TRMT10A, ELF2, COX7C, PHAX, JADE2, TCERG1, DEK, REPS1, WTAP, SBDSP1, BAZ1B, MBLAC1, AC073842.2, FMC1, FMC1-LUC7L2, MRPS28, ZHX2, ENSG00000272384, LINC00964, LOC105375743, RPP25L, FRG1HP,
MIRLET7A1HG, USP9X, YIPF6, ENSG00000289038, MAGT1, RAB39B, ZFY, ZBTB48, SRSF10, ZMYM4, ZRANB2, ZRANB2-DT, H2AC21, CLK2, RIT1, NDUFS2, SUCO, CD46, ENSG00000289341, SH3BP5L, MIR3124, SFMBT2, AC067751.1, EXOC6, BLOC1S2,
HPS5, GTF2H1, CNOT12, AP000781.1, MRPL48, CUL5, AP003307.1, CFAP68, FDXACB1, ENSG00000258529, GAPDH, KIF21A, ATF1, SNORD59A, HMGB1, SEC23A, SEC23A-AS1, DYNC1H1, TP53BP1, MAP1A, E4F1, ECI1, ZC3H7A, AC010654.1, KLHDC4,
TIMM22, ANKFY1, ZNF18, ENSG00000289910, HEXIM1, AC142472.1, MED13, ENSG00000289293, GNA13, CCDC137, OXLD1, ATG4D, WIZ, ZNF714, ZNF429, GPATCH1, ZNF181, AC020910.5, OPA3, ZNF772, ENSG00000268163, ENSG00000268266, ENSG00000290112, DDX1, ACYP2,
ENSG00000257800, RNF25, STK36, CSNK2A1, AL110114.1, PSMF1, CFAP61, CRNKL1, MAP3K7CL, IFNAR1, ENSG00000289238, DESI1, XRCC6, CENPM, RBSN, ENSG00000289750, ZNF621, MIR191, RMP64, NEPRO-AS1, TFDP2, EIF4A2, LIN54, ENSG00000248668, ENSG00000251131,
TNPO1, JMY, HNRNPH1, H4C1, TBCC, PSMB1, AHR, LOC101927609, ENSG00000283321, ZNF107, ALKBH4, LRWD1, MIR5090, SMIM30, ENSG00000289630, WASL, WASL-DT, RHOBTB2-AS1, FNTA, ARFGEF1, ARFGEF1-DT, GDAP1, AC103952.1, ZFAND1, EMC2,
PYCR3, ZFTRAF1, AC084125.1, MIR181A2HG, TTC16, PTRH1, PPP1R3F, ENSG00000286181, ENSG00000290184, SLC25A53, AMMECR1, UBIAD1, STMN1, MEAF6, NDC1, MIER1, ACADM, ENSG00000230863, DR1, ENSG00000223745, RC3H1, RC3H1-DT, SMG7-AS1, SMG7, SDE2,
ACBD3, PTEN, PPP2R2D, POLR2L, TSPAN4, TSSC4, CRY2, CWF19L2, ALDH1L2, WASHC4, AC084018.2, MIR17HG, ANKRD10, TRAJ24, TRAJ23, CFL2, PNN, PNN-AS1, VCPKMT, TRIP11, DICER1, DICER1-AS1, LINS1, ASB7, SH2B1,
TUFM, USP10, RPL13, ENSG00000200084, VAMP2, ENSG00000263620, POLDIP2, VMA12, ENSG00000258924, SPAG5, ENSG00000227543, ENSG00000228782, ENSG00000291120, LRRC46, MRPL10, JPT1, UBALD2, NARF, NARF-AS2, NDUFV2, ENSG00000265257, ENSG00000288939, FECH, KLHL26, ZNF724,
ZNF726, ZNF227, BCAT2, ZNF154, ABHD1, STAT4-AS1, NAPB, MCTS2, ZNF341, LOC124904890, SERINC3, CEBPB-AS1, UFD1, CDC45, CHCHD10, EXOG, NISCH, ABHD10, MRPL3, LOC105374114, MRPS22, ABCF3, ENSG00000231770, GRPEL1, ANKRD17,
JADE1, ENSG00000271538, MAP3K1, TRAPPC13, SHLD3, KGD4, CCDC112, GRPEL2, ENSG00000285736, NOP16, HIGD2A, H3C1, AL645941.3, PPIL1, REV3L, BRAF, MCPH1, MCPH1-DT, TACC1, AP002982.2, CDC37L1, CDC37L1-DT, PTAR1, ENSG00000287782, TMSB4X,
EBP, ENSG00000286268, SUV39H1, SNX12, ALG13, LRRC47, ENO1, ENO1-AS1, ELOA, SRRM1, S100PBP, YARS1, THRAP3, ZNF684, ERMAP, SVBP, CDC14A, PSMA5, ILF2, H3-3A, ENSG00000272562, MAP10, CELF2, KLLN, MLDHR,
ZDHHC16, EXOSC1, AC068205.2, PPP6R3, PAAF1, COA4, AEBP2, CERS5, LETMD1, SLC61A1, DTX3, NFYB, NAA25, POP5, SLC7A1, DGKH, ENSG00000235366, CBY2, IPO5, RMDN3, CTDSPL2, ENSG00000259595, TEX9, TCF12, ENSG00000285253,
TCF12-DT, C15orf40, ENSG00000288850, BTBD1, MIR4515, HAGH, FAHD1, USP31, BBS2, DPH1, NCBP3, DERL2, MIS12, CTC1, ATP6V0A1, RNF43, TNRC6C, ENOSF1, YES1, AP000894.4, ENSG00000267292, MEX3C, ZNF414, MIR1470, MVB12A,
AC010319.3, UNC13A, ZNF66, ENSG00000269107, ENSG00000283201, AC092329.4, RPL18, ZNF418, SF3B6, FAM228B, MAP4K3-DT, THUMPD2, PNPT1, LINC01816, MRPL53, PTPN4, ATF2, MIR933, AC096649.1, ENSG00000223725, CREB1, ARPC2, DTYMK, NCOA6, NCOA5,
TAF4, PRMT2, CHKB, CHKB-DT, KBTBD8, AC020655.1, CD80, ASTE1, NEK11, FAIM, SNHG33, MAGEF1, LOC107986163, EXOC1-AS1, CEP135, NAP1L5, PGRMC2, RPS3A, EMB, TRIM23, ENSG00000249085, RASA1, ELL2, AC104123.1, SNX2,
HSPA4, AC113410.4, MIR4638, H4C6, AGPAT1, RNF5, SUPT3H, TRAF3IP2-AS1, LOC115308161, CASP2, ENSG00000231840, ZNF777, XPO7, TMEM67, TMEM8B, HINT2, SSNA1, ANAPC2, EIF2S3, MID1IP1, AF241728.2, GSPT2, TSR2, TAF1, ZMAT1,
FIRRE, MBNL3, INTS6L, INTS6L-AS1, DKC1, TMSB4Y, ENSG00000290853, TAF12, HDAC1, HS2ST1, SELENOF, STXBP3, POLR3C, RNF115, FCRLA, BLZF1, NME7, DHX9, ENSG00000287808, RNF2, ZMYND11, ENSG00000279631, ANXA7, TRUB1, STK32C,
LRRC27, FHIP1B, CNGA4, PIK3C2A, FADS2, SLC3A2, ZNRD2, ENSG00000260233, ARAP1, CCDC83, ENSG00000279742, ENDOD1, WNK1, ARHGDIB, SMARCD1, PTGES3, PPTC7, RPLP0, PXN-AS1, ENSG00000289235, NBEA, TPT1, ENSG00000170919, FNDC3A, AL161421.1,
FBXL3, MYCBP2-AS1, AC001226.1, RPPH1, PARP2, AL355075.4, CHMP4A, ENSG00000254692, ZNF839, HAUS2, LRRC57, ENSG00000285942, MIR9-3HG, NGRN, ENSG00000275674, KCTD5, ENSG00000279901, RABEP2, ZNF668, HDIP1, DYNC1LI2, DYNC1LI2-DT, PSKH1, CRK, CTNS,
SHPK, ENSG00000262304, COPS3, ENSG00000264070, VEZF1, ENSG00000280233, CLTC, AC091271.1, TUBD1, RPS6KB1, PSMD12, TMEM94, RIOK3, ENSG00000279753, ZNF85, ZNF681, GARIN5A, EMC10, MZF1, RPL23AP79, NCOA1, ERLEC1, ENSG00000115239, UBR3, CHN1,
TP53RK, ENSG00000271784, GUSBP11, ENSG00000290440, NGLY1, ENSG00000186448, ENSG00000233509, GLT8D1, SPCS1, ANAPC13, SLC25A36, ZBTB38, AC112907.3, ATP13A3, ENSG00000233058, ZNF721, CTBP1, CTBP1-DT, ANAPC4, RAP1GDS1, ENSG00000289532, ENSG00000214559, INTU, USP38, USP38-DT,
CDKN2AIP, MIER3, ENSG00000279691, PCBD2, ENSG00000279799, PPARGC1B, LSM11, TRIM27, ZBTB22, AARS2, CD164, AL359711.2, RNF146, TAB2, TFB1M, RPA3, ZNF92, CHPF2, ACTR3B, ENSG00000289146, REEP4, NCOA2, SNAPC3, NFX1, XPA,
STS, PUDP, MIR4767, ENSG00000288817, KDM6A, GRIPAP1, AL034397.2, MORF4L2, ENSG00000231154, FAM3A, ENSG00000114374, ENSG00000286009, LINC01409, ENSG00000291215, RERE, AL512408.1, NSUN4, TMED5, CCDC18, ATXN7L2, SLAMF7, ABL2, RCOR3, LYPLAL1, LYPLAL1-DT,
ACBD5, ZNF487, RPS24, KIF11, TOLLIP, TOLLIP-DT, STARD10, RDX, PPP2R1B, LPCAT3, BICD1, BICD1-AS1, PPHLN1, ENSG00000269514, TFCP2, CDK17, MED13L, ABCB9, OGFOD2, ENSG00000256028, RAN, ITM2B, UBAC2, UBAC2-AS1, UPF3A
